hsa-miR-361-5p
Homo sapiens, DIANA-TarBase v9

Targets supported by CLASH, HITS-CLIP (1):
RAVER1

Targets supported by Chimeric fragments (3):
- HOXA3 (homeobox A3)
- SNX10 (sorting nexin 10)
- TUBG1 (tubulin gamma 1)

Targets supported by Chimeric fragments, HITS-CLIP (3):
- COQ10B (coenzyme Q10B)
- FAM171B (family with sequence similarity 171 member B)
- PHF3 (PHD finger protein 3)

Targets supported by Chimeric fragments, HITS-CLIP, PAR-CLIP (4):
EIF4G2, KLHL15, RAC1, STAU1

Targets supported by Chimeric fragments, HITS-CLIP, PAR-CLIP, qCLASH (3):
- CPOX (coproporphyrinogen oxidase)
- PROSER3 (proline and serine rich 3)
- RPS6 (ribosomal protein S6)

Targets supported by Chimeric fragments, PAR-CLIP (1):
STX6

Targets supported by HITS-CLIP (2067):
RPS6KA3, VMP1, MTX3, SLITRK2, SLC39A14, NDRG3, TBC1D22B, ELP1, ARMCX5-GPRASP2, UBAC2, CPLANE1, PNN, SLC6A17, BANF1, POLR2E, TUBB3, MBOAT1, ABRACL, KDM3A, MSH3, LRRC51, BAZ2A, ZFHX4, FAT4, PRRC2A,
STMN1, ARHGAP1, CREB1, MYO1B, TNPO2, PKM, AKT1, DDAH1, CTDP1, FIG4, ZNF292, GLUD1, MAGI2, UBAP2, GABRB2, UBA6, CLTCL1, NBDY, CDC42BPB, EEFSEC, TGM2, VPS13A, ENSG00000268173, PGM2, NAGLU,
ING4, PCBP2, ATRNL1, TOM1L2, TIA1, PRSS1, PRXL2A, ENSG00000285238, UAP1, PARG, UBXN1, FAM8A1, RET, TRMT1L, SAP130, MFN1, STAT3, ADAMTS10, SLC2A13, SZT2, ETS1, HACD2, WAC, ZBTB14, CSMD1,
DUSP7, ELMOD2, GFI1, WDR33, FER, EIF6, COG6, UNC5D, PHIP, ADCY9, TMEM38A, TTN, NDST3, MTFP1, UPRT, EGLN1, ABCF2-H2BK1, ENPP2, FADS2, RFC4, BTBD3, SLC9A2, ABHD2, RTN1, DHX35,
SYDE1, CCNY, PICALM, SLC16A9, HIC2, UBXN2B, RNF216, PPAT, CCDC47, CREM, CBX3, STC1, RIPPLY2, CHURC1-FNTB, IL1RAP, ATOSB, ENSG00000285130, CNOT6, SOX4, RAB28, DEPDC1B, GPBP1, NUCKS1, IFT38, TSLIG3B,
BOC, GPC4, ENSG00000291303, ARRDC4, ACTR3, PBX3, FMC1-LUC7L2, EIF2AK4, EFNA4-EFNA3, PKN2, NDUFS1, SLC44A5, LARGE1, PJA2, TMEM243, KIF3A, RAB10, VPS41, MAP2K5, TFCP2L1, UBA1, NLN, GPR180, MADD, ENSG00000283761,
OSBPL6, CENPP, APTX, FNTB, ENSG00000282034, SEMA3C, NRXN1, ANKHD1-EIF4EBP3, PCSK1, LDLRAP1, AASS, ARL5B, ITPK1, TMEM127, SRPRA, PSMC1, HSPB1, STT3B, ENSG00000287856, AP5M1, BLMH, NOCT, EIF2S1, GMPS, TMUB2,
RMP64, PPP2R3A, LYSET, SLC19A1, NOP2, CDS1, AP2B1, PODXL2, PARD3, DHTKD1, FGF7, MYCN, OLFM3, APP, ERGIC1, WDR3, PIAS2, RND2, KCNA1, KIF5B, PTPN13, GRHPR, HNRNPH2, ENSG00000283228, SEPTIN7,
FLG, ZMAT5, IRF2BPL, GRM1, GYG1, CCN4, RAD51D, KIF11, BBS2, NUP205, ARMC2, ENSG00000289720, NCALD, BIVM-ERCC5, BCL9L, SLC30A7, PDS5B, SRD5A1, SUGT1, NUP214, GALNT1, CNOT7, SESN3, ANAPC7, CEP290,
GALNT17, APOB, CELSR2, AMD1, KIF23, INA, SRSF4, MAP4K4, RAB3GAP2, ANKRD17, FOCAD, GPR158, EXTL3, SDC2, CD276, P4HTM, RNF10, KCNK10, WDR48, SFRP1, PRSS8, PDGFC, DNAJB1, DNM3, CAP2,
EFTUD2, ABCA5, NCEH1, GABPB1, CACNB1, CMTM7, FAR1, MYNN, RHOD, HIPK2, USP7, ANKRD52, MBNL3, ATP2B4, INPP4B, EFHC2, ATF6B, ADCYAP1, ENSG00000260342, ABCB1, ESRP1, STUM, PLXDC2, RASSF4, PLPBP,
C2orf68, BDNF, USP42, POGK, CFLAR, MAPT, HIKESHI, TRHDE, DRP2, DEXI, SPTBN1, SGTB, ID3, HADHB, HERC3, LRRC7, IL13RA1, KBTBD8, FERMT2, TTC9C, ZNF703, ERLIN2, KRAS, MAPK14, CEP192,
TRUB2, UBE2G1, SOS1, SLC44A1, GNAI1, CCSER2, ADCY2, DLG1, SEPTIN2, CCNJ, KDSR, DIP2C, DAG1, PPP1R8, GNAS, U2AF2, CEP57L1, NUDT21, ING2, BCL2L2, ITGA5, CAPRIN2, RAB3C, CLSTN2, MIA3,
PCDH9, ZDHHC13, GTF2E1, CNOT6L, POLA1, AKIRIN2, NCOA3, CIT, CAPZB, SEC63, TUG1, GNL3L, PATJ, ETV5, KBTBD2, WDR20, TCP1, ILDR2, ANKRD44, CABCOCO1, BRPF3, MTSS1, ENSG00000266302, EDNRB, CPD,
NUP153, HERC1, DYM, PLCE1, DOP1A, CYB5R4, USP30, WDR44, GABRB3, OSBPL11, HOOK1, PPIG, KHDRBS3, PGM2L1, ZNF207, TSPYL4, ENSG00000264058, CPS1, ITM2A, PLS1, CDC42BPA, PKP4, DNAJC13, LONP2, KATNAL1,
UGCG, BEX4, GALNT3, RHOB, GPNMB, RER1, RPL36A-HNRNPH2, GRIN2B, LPIN2, HNRNPLL, ZCCHC7, ZBTB20, LONRF2, TCEAL9, ZNF609, PPP2CB, IQGAP1, AMACR, S100PBP, URM1, CSDE1, SLC6A14, NAPA, SLC71A1, BBS7,
RNF13, E2F5, NCBP3, UNC119B, RAP2A, HEPACAM2, CDYL2, TSPAN7, ZBTB34, ENSG00000273217, SIGLEC9, PLP1, PSMB7, FH, PCCA, CTDNEP1, PEG3, ARF4, RAB12, MCM9, VAMP8, ATL1, AP3B1, TANC1, CELF2,
NDUFA1, TACC2, ZNF623, ZNF257, ENSG00000280893, AGPAT3, HID1, ENSG00000270149, RAB3B, CEP170, YTHDC2, ACADSB, REEP1, REEP5, RSPO2, SCP2, NRDC, ACE2, XRN1, CREBBP, PREPL, EPS15, ID4, CAMSAP2, SOX11,
IREB2, PROSER1, KIDINS220, IRS2, R3HDM1, ATP8A2, CCAR2, JUP, CALCRL, FBXO9, KCNH1, NDUFB9, INTS8, PLXNA4, DCPH1, CFL2, ZNF664, ZNF704, CSRNP3, NAV1, PINK1, FLOT1, HSPA14, IKZF2, C11orf68,
EBF1, CPSF6, CAB39L, PALS1, MAD2L1, CALM2, DISP2, DTNA, TGFA, RPS3, TM9SF1, PEPD, QSER1, HCRTR2, MET, PRRC2B, ASH1L, ZSWIM6, RNF2, SF3B6, GRIA1, ENSG00000285932, IPO9, MYO1C, TAF5L,
GIGYF2, LIN7C, DOCK7, NOVA1, RPS6KA5, RBX1, SERTAD1, GCNT4, ARL2BP, VPS13B, ATP5MC3, GPM6A, AHCYL2, CPSF7, FZD6, TSC22D3, ATP5F1A, DIRAS1, ACSL1, IDS, SLC24A3, NPTX2, CNNM1, ACTR3B, SLC35B4,
NEMP2, CABIN1, SLC22A3, CFAP97, TGS1, POSTN, NUP133, BSDC1, CCND1, BRI3BP, PARVA, TM9SF3, ATP9A, FAM216A, HECTD1, JMJD7, TBCD, THOC2, HS2ST1, UNC13B, RTF2, ST8SIA4, THADA, DOCK3, NFATC3,
RUFY3, ZNRF2, SP110, SV2A, ZBTB21, MYB, CRYM, DTWD1, CLPB, TFDP1, TATDN2, RERE, ZEB2, MTURN, MSL2, ENOSF1, KCTD20, KCNC2, GLOD4, DERL2, DCAF6, SCYL2, DCAF13, TEAD1, HTT,
CASQ2, PRSS2, DGKH, RICTOR, KIAA1958, TTC3, PTGES3, ISCU, VDAC2, EPS8, LINS1, CEP19, DR1, PDIK1L, THAP12, PPP4R1, DLC1, BSN, UNC50, CCDC34, EXOC6, FMR1, MMS19, FASTKD1, CPEB3,
IBTK, C1orf198, PRIMPOL, TICRR, MAPK6, PCNX4, KCNJ3, ABHD13, UTP15, TACSTD2, DCP2, BPGM, NANP, PXDC1, AHDC1, ST13, ENSG00000256206, CHD9, NSUN6, MBD2, ANKS1A, HSPA9, CNTNAP4, KDM6A, GNB4,
FBXL18, MTX2, RNF19B, AQR, GID8, PARD6G, ENSG00000266086, EPRS1, SMARCE1, BECN1, NAPEPLD, STARD4, GPRC5B, TRPS1, ATAD2B, RALGAPA1, KCND2, WDR17, USP32, SORBS1, IL1RAPL1, SRSF5, CUL2, IQSEC2, KLF7,
TTC39C, BRCC3, MTOR, PLEKHA1, MVP, SYNCRIP, SERPINI1, CALM3, TBC1D9, PPP1CB, COPA, ANKS1B, MRPL9, CNIH1, DIP2A, RIF1, SURF4, ITGA6, VAV3, DPP10, PLAUR, SRSF1, ZNF655, KCNJ10, LGALS3,
IPMK, REEP3, WWTR1, KANK2, PPWD1, YTHDF1, PCYOX1, EFNA5, EDN1, PPP1R2, EXOC3, PCDH19, EHF, CTNND2, GAMT, PTDSS1, SPATS2, THNSL1, MAPK1IP1L, YARS1, SYN1, GLUD2, CSMD3, COL1A2, PSMD13,
ADO, MAP3K3, COP1, CEP350, PDGFRA, MAP1A, RSBN1, LCA5, LYSMD2, OTUD7B, SORL1, XRN2, COASY, ITM2B, HACL2, RNPEP, DCAF11, CSGALNACT2, GPR137B, BARD1, EIF3F, ERVK3-1, PDCD10, PIK3R2, ZFR,
BTRC, MTMR12, HECTD2, RNF228, FERRY3, BRD3, FOXK2, ACSL3, PTPRN, STK38L, NPM1, MACROD2, FOXN2, CCDC85A, CHD7, ECE1, PALS2, RAPGEF5, MLLT10, PLEKHA5, FLT1, RBM18, GLYR1, ADAR, UNC80,
PDE2A, ELP5, RBM28, PSMD14, HGSNAT, NUP210L, POLR2B, SETDB1, USP8, ISOC1, KIFAP3, APPL2, ADA2, TRIM8, CDK10, LSM11, MCMBP, C14orf119, ENTPD4, APH1B, MGAT2, GRIK1, DBT, SLC12A6, CERCAM,
EXOC6B, EXOC5, CTBP2, PECR, NME1-NME2, OGDH, TRIO, NOL11, DOCK4, MTREX, OXSR1, PPA1, TXNDC16, RTF1, HMCN1, VPS13C, PIGK, INTS5, NFIX, ATP11B, TMEM144, SMG6, SERP1, CCDC171, BCORL1,
TUBB4B, HSPG2, PRNP, SLC35B2, RNF115, SEH1L, NSD2, FYCO1, KPNB1, IRS1, BLTP1, EFCAB14, WEE1, NCOR1, GEMIN5, F11R, LRCH1, RNF213, FAR2, KIAA0408, ADGRL3, KTN1, SLC29A1, STYX, ENSG00000285953,
CAMKV, SLC25A37, ANKRD49, PIR, ITGB5, EPC1, RNF103, CNR1, FKBP3, HNRNPK, DCTD, CCDC186, DCUN1D4, SAMM50, RNF146, NUP50, RRAGA, KIF5A, GPR155, CRADD, CHN1, FBXL4, ATP6V1D, TRIM24, RSL24D1,
ZNF532, DNAJC18, PIK3R4, NME1, EIF4A2, PLAU, PTPN1, ANO4, DYNC1LI2, MYCBP, KMT5B, YIPF4, ZFP91, LMBRD2, LYST, CSTF1, ATRN, IPO5, DNAJA2, CADPS2, CENPI, ZNF469, LUC7L3, ZNF639, PIK3CG,
PCNX1, ASDURF, SYNJ1, LEMD3, DPYSL3, TMED2, INO80D, CAMK2N1, SFPQ, SENP2, PRKCI, MPDZ, ARMCX3, SACK1B, HEATR1, COX15, PPP5C, CBX4, USP24, ETFBKMT, NHSL3, CPEB2, CUL1, MYT1L, PHF23,
ASXL1, CDK13, RUNDC3B, PTGR1, C1QTNF3-AMACR, ENSG00000267303, ATG4C, OGFOD1, USP14, PJVK, LTN1, TAGLN3, SMAD2, MAPK8IP3, SP3, SLF2, HNF1A, EDIL3, SYNPO, YWHAQ, ZDHHC22, VEZF1, NDUFB3, FBXW11, SPECC1L-ADORA2A,
ZNF461, KCNA6, SLC71A2, PBRM1, SMAP1, RCN2, ARHGEF28, IARS1, SFXN3, ZNF462, CNTNAP2, ENSG00000272741, IPO11, XIRP2, ACVR1C, TSC2, STAT1, DDX54, NLGN1, ADNP2, FHIP2B, PAMR1, KIZ, LRP1B, COPS7B,
MINDY2, ABAT, ENSG00000285602, ENSG00000286235, KLHL20, VEGFA, PPP3CB, TRIM32, CHIC1, HM13, SNRPF, OCRL, ENSG00000281348, CADM3, LRRN3, SRSF2, FAM120A, SEPTIN4, KCNB2, RYBP, UGDH, CEP72, PHLDB1, ENSG00000249590, ENSG00000289027,
DDR2, MAN2A1, RLIM, PDCD5, FAM168A, HDGFL3, SATB1, CS, ECD, FAT3, REV3L, ABR, PREP, DYRK1A, EDC3, UBR3, RNF19A, BCL2L11, MARCHF6, TTLL4, SERBP1, NAA16, ADAMTS5, MAML1, IMMP1L,
ACVR2B, RYR3, MMP16, GUCY1B1, SYNE4, EIF2AK3, AHCTF1, B3GALNT1, ASCC2, CRYAB, TMEM14C, HRK, PRPF19, SLTM, TNS1, HSPA4, JPH4, PRODH, PTPRA, ENSG00000260914, PCF11, NCOA6, METTL2A, CTNNBL1, SPTAN1,
FBXO31, PAICS, DDX3Y, NCOA1, MYCBP2, QRICH1, MTMR9, COL6A3, PPP6C, ENSG00000250349, OGT, RGPD1, CLN3, GPRASP3, ANTXR2, CNTN5, KIAA1217, ZSCAN25, WRAP53, ABCA1, PUS7, SGSM1, SCN4B, BAHCC1, HACL1,
IK, ZHX3, HMOX1, COQ2, PGD, ANK3, INTS2, DMXL1, PPM1D, FOLR1, ARRDC3, FOXP1, KLHL13, CHORDC1, PTPN4, GOLGA7, LRP6, ASPHD1, EIF5B, ARPC4, ATP11A, SDE2, TNR, WDR75, NRXN3,
UBE4A, EFEMP1, ZNRF3, AIF1L, NF1, VPS29, PTPRG, PHC3, KIF26B, CCNT1, DLL4, CLEC2D, KCNA3, CTNNA2, PLPP4, NAA35, DDA1, ETAA1, UBA52, FLRT2, ROBO1, NBEA, CSAD, MRPS10, ENSG00000264324,
NSD3, GGCX, ZNF148, ANKRD10, MID2, MTMR6, RCBTB1, P2RY2, ENSG00000285827, ERCC6L, PHACTR1, KPNA3, LEPROT, ZBTB11, PDK3, FAM135B, SLC2A12, PCSK7, SMAD9, YAF2, GPATCH2L, RASAL2, ARHGAP35, USP9X, ROCK2,
IVD, PSME4, NEGR1, GABBR2, ARHGAP21, EXOSC9, UNC45A, SLC30A1, USP51, LARP4, CBX5, CACNA2D1, FZD3, AKAP6, CASD1, PNP, CCDC88A, TULP3, CLCN6, SIAH1, TMEM161B, MEF2C, OPHN1, GNE, TEX2,
SYNRG, DNAJA4, MON2, SEC31A, HTRA1, MECOM, MAN1A2, CALCOCO1, ELAVL1, UBE2J2, SEC62, FRS2, RABL3, DAAM1, RAPH1, SREK1, SCN5A, ADNP, ITCH, FNDC3B, ENSG00000255330, CARMIL1, SMAD1, UBR1, LRRC1,
HS3ST3B1, TENT4A, HIPK3, VPS4A, ZNF362, PLK4, ECPAS, KRIT1, PSD3, MTMR10, TBL1XR1, HECTD4, ENSG00000291302, CSTF3, GNPTAB, PPP2CA, CORT, AGO4, CAMTA1, RGS8, PRICKLE2, PAPOLG, U2SURP, STON2, MRPL2,
ANKRD40, YIPF5, ZCCHC24, PTPRZ1, UBL3, LARS1, TEK, PKIA, PPP1R15A, PIP4K2A, CSNK1A1, MCM8, GRIN2A, SLC16A7, JUN, ENSG00000285635, DHX36, BCL7B, UHRF1, RBMS1, CRELD2, PPP2R5A, NFX1, RCHY1, TRIP11,
SLCO1C1, CPSF2, REPIN1, ERMN, KCNJ4, DOCK1, SRGAP2, OTOGL, COX7A2, EFNA3, ODF2L, RPIA, HPS3, MOV10, BTG1, SEZ6L, SYT16, SMIM14, GPSM3, DENND5B, PXDN, GOLGA2, HECW1, HELLS, ZNF644,
SAMD4B, FLOT2, ENSG00000288725, PLXNC1, MYO18A, BMPR2, MFHAS1, SNAI2, ELAVL3, ZNF318, PLCB1, RESF1, GPATCH8, LUZP1, REV1, AP1S1, ORC5, HAS2, HAPSTR1, PLEKHG4B, BCL2L1, MRFAP1L1, ELK1, AMFR, TMEM184C,
ENDOD1, SLC24A2, DDX42, ENSG00000272410, DUS4L-BCAP29, PPP2R5D, DUSP6, TOMM22, PPRC1, SF3B1, TMEM120A, ITFG1, PIGO, PTGFRN, AKAP9, GTF2H1, WLS, CDS2, SCAPER, RPF2, GALNT18, CELF1, SLC6A15, TNRC18, MNAT1,
TSPAN9, PDCD4, NECTIN2, USPL1, ENSG00000259164, LAD1, SFXN1, NARS2, IRAG1, PITHD1, LRRC8B, NR4A2, CUL5, ERCC5, GNAL, BRWD3, ABRAXAS2, PEX6, DCUN1D1, ETF1, PIGA, NRF1, SORCS3, RPL39, MRPS27,
AIMP1, POF1B, GMCL1, ROBO2, PANK2, RFX3, JAK2, RORB, GLS, ZC3H14, STXBP5, BAZ1A, STK4, EIF3E, DYNLL1, NEXMIF, PPM1H, HEXA, PIKFYVE, LAPTM4B, RAP1B, IFFO2, ZFYVE16, TMEM59, TBC1D17,
STX17, NRCAM, SYT1, MAT2B, APOOL, HERC2, ALKBH1, ALDH3A2, SLC33A1, PSEN1, CERS2, C5orf34, APAF1, PHLPP2, WT1, E2F7, TTLL7, SYNE2, RLF, TAF11, RFX7, CDK17, RABGAP1, KLHL24, JAG1,
NECAP1, EIF3M, DNAJB9, SLC30A9, ATXN7, ENSG00000256646, C4A, AVL9, ITPRIPL2, ADGRL2, PSMD3, XPO5, XPR1, MAP2, PLK2, ZC3H13, AASDHPPT, TCF7L2, BRF2, RRP12, HELZ, PFKM, ENSG00000285542, CENPQ, TMEM120B,
STX7, PLEKHG3, KCNH3, SORT1, C3AR1, PHACTR3, YPEL5, PTK2, NFIA, HMGXB4, RC3H1, FOXA1, MFN2, POLE2, AGO3, ZNF516, FBXO41, LUM, TIMELESS, RAPGEF1, B3GNT2, CREBRF, SKI, RCAN1, CYP26B1,
PELP1, KCNH8, SPOP, ARID3B, SEC24B, CABP1, ELP6, SLC9A7, ACVR2A, GRIK4, MRPL57, SMARCAD1, YWHAB, PSMA2, PTP4A2, TMTC1, NME6, BCOR, KPNA5, TCP11L1, CBR1, ANKIB1, MAST3, SMC2, SAMD4A,
PTGS2, VPS39, ENSG00000254692, GABARAPL2, SCN1A, TSPAN12, GREB1, MARF1, NIPSNAP3A, RPA1, PRKCB, TENM3, CKMT1B, WWP1, SCN2A, EXOSC8, SARNP, ENSG00000288699, ALG3, SLC37A1, YME1L1, CAMSAP1, DLG3, YIPF1, ZDHHC17,
ECT2, SSR2, BICD2, FREM2, PNMA1, TIMP3, SH3BGRL2, CFAP44, DKK1, TTBK2, DCP1B, ATP6AP2, WAPL, SC5D, RPRD1A, ME2, DUSP16, SNX6, CCNB1, SOAT1, ZFAT, MIDEAS, TMTC3, ANXA2, GPR176,
NIPAL3, PCNP, VTA1, EPB41L1, GABRA4, CDC27, TOX3, AGO1, ELMOD1, POLK, ARHGEF3, BET1, FBXO21, ENPP4, RAB9B, NR5A2, DPM1, DLGAP4, CD55, GATA6, ABI2, ALMS1, EDEM2, UBA5, TEX14,
LMNB1, TNFRSF11A, NOL6, CDKL5, FAM217B, GLG1, MLIP, LRIG2, SETD1B, DMXL2, JAZF1, SNX13, KIAA0513, HMGB1P1, SUGP2, EGR3, CPB1, AKIRIN1, IFT54, LUC7L, C5orf15, ADAM22, STXBP1, ERMP1, RMND5B,
DPYD, ARHGAP32, DSEL, PRP4K, SLC7A2, ERLIN1, PDCD6IP, RSBN1L, TWF1, PPIP5K2, ZDHHC7, PLD3, UNC5C, MARCHF5, GAPVD1, ZBTB18, VWA8, MED19, PLS3, PIK3R1, ITGB8, DSP, ADSS2, PTGIS, ZNF268,
HDAC9, PSMD7, SLC25A5, SOX12, ATP10D, BICD1, FKBP1A, BNIP2, NOLC1, HERC4, LIFR, SLC5A11, RCAN2, PFN2, SHPRH, IGF1R, KLHL11, ILRUN, SPG11, GIMAP4, NFKB1, FLVCR1, APMAP, DYNC2H1, UHRF2,
QARS1, SOS2, APLP2, SIN3A, TSPAN13, ZC2HC1A, USP10, ARID3A, B3GALT2, EPHA6, HMGB2, NENF, KCNMA1, EMB, ZMIZ1, EMP3, NCKAP1, ZBTB4, VAPB, RNF144A, EPHA4, OSBPL3, ATF7IP, PSMD1, UPF3B,
SPART, ANXA5, GPHN, PMAIP1, FBXW7, PFKP, RRAGB, XIAP, SYK, ANGPTL2, MXI1, TNPO1, CDC40, KLHL7, IFNAR1, TJP1, MSRA, MSANTD3, HSPA4L, HLTF, AK4, DCTN1, P4HA1, FSTL4, TWSG1,
MICU3, AP1B1, ZGRF1, FRMD3, STRBP, TCERG1, RALBP1, PLCG1, ETNK1, RIMS1, SKIC8, GABRG1, LIG4, PAN3, DZIP3, MAP9, STXBP6, CAPS2, ABCF2, DIS3, ABHD3, PABIR1, MBD6, ZNF521, TMEM106B,
OAT, POLE, PTPRK, USP4, ATRX, IQCB1, GAPDH, RTL8C, DBF4, MATR3, WDFY3, PDE3A, SUSD4, UBE2W, PSIP1, MTUS1, HSPA13, TCTN2, TEX10, CSNK1G2, ACER2, SON, EXT2, MAP3K1, SSTR2,
ESCO1, NLRX1, WTAP, GANC, DTX3, OSBPL8, RGP1, RBBP7, UBR7, ZNF106, KLHL23, DENND4C, LINGO2, DNAJC1, CEBPZ, ABCG2, STAM2, RIC1, KIF21A, CHDH, CYFIP2, ZFYVE9, GDPD5, NELL1, YPEL2,
ATF6, PCDH7, SOX13, EDARADD, NHLRC2, RETREG1, TDRD7, CEP85L, PDE7A, ZCCHC14, DMTF1, CAV1, RSRC2, SLC44A2, SMCR8, SLC3A2, C5orf22, XPO4, CDKL2, MCF2, ZNF84, SRSF10, ABHD18, COPS4, PLEKHH2,
JARID2, HTR2A, TXNDC11, GMPPB, LRRN1, FUNDC2, EPG5, ENO1, TRPM7, GRSF1, THOC1, STT3A, SELENOI, ITGA1, KLF10, SCAF4, OPA1, PSMD11, ARL6IP5, CHSY1, LURAP1L, PUF60, MIMS2, RBM26, ENSG00000257390,
ACVR1B, ADRB2, PRKAR2B, ENSG00000267059, HEATR5A, CCT4, CLK1, VPS37A, NTM, AP1AR, ACTR6, RXYLT1, FAM168B, UBXN4, INTS7, TOX, CEP164, ENSG00000283782, NEUROD6, POU3F3, SCN8A, SMARCA1, RAN, TLCD4, PCYT1A,
PTPN12, ZBTB37, PRPF3, XPO7, PLEKHG1, TNS3, THAP11, TAB3, GIMAP7, PDE12, UBA2, NOP56, TASOR, SHOC2, UTP6, COL12A1, RALGAPB, PGBD4, PLEKHA2, CSTF2, MAPKBP1, BCAS1, SPRYD3, CRTAP, UHMK1,
ASPM, ZNF385D, VPS53, RPL36A, AP1G1, SERTM1, FAM193B, LPGAT1, SYTL5, KPNA1, MZT1, ZRANB2, ANKRA2, FUT9, ATL3, CARNMT1, GET1, TGFBR2, SNX18, RAB7A, ZNF236, MSRB2, CSTF2T, CFAP251, PUM2,
AGL, CADM2, AAK1, UNC13C, RPS6KB1, PSAP, SEC61A1, SLC12A2, NTRK2, SEMA3F, ECI1, TIMP2, MDH1, PSMB1, LGR4, ZNF652, SNRNP27, ZDHHC9, RASD2, HYLS1, DNAJC21, RIN2, PLCL1, DCLK1, CDH13,
FBXO3, NIPA1, SLC7A11, LRCH3, ENSG00000283952, COG7, ENSG00000260371, STK24, CRBN, ELOVL1, KMT2E, ATP6V1C1, SCCPDH, TRAK2, RMI1, MREG, FNBP1L, PPT1, KIF13A, RHOV, SKIL, HSPA1L, ENSG00000261832, QNG1, USP31,
NPC1, TRIM44, FMNL2, SAMD8, UQCR11, HDHD2, PAK2, HMGB1, BACH2, ITGAE, CSNK2A2, ANKRD50, YES1, DNAH6, LZTS3, PALM2AKAP2, ZNF711, ARFGEF2, DOK5, MPPED1, PNPLA3, APEX1, ITGAV, ASTN1, TM6SF1,
SYTL2, MRAS, ARHGAP5, RBM27-POU4F3, ICA1L, GNAQ, CTTNBP2, SATB2, HIVEP3, MYZAP, ZRANB1, ARID4B, PCM1, CNTNAP1, MBTPS2, ARNT2, NR2F1, KDM4C, AJAP1, SETDB2, PARP4, SF3B3, VKORC1L1, CCNI, STRN4,
MYO5C, GIT2, ERO1A, ENSG00000198211, DNAJC22, SET, JKAMP, GPR137C, PDE4B, SOBP, DGUOK, PSMA4, FKBP15, CENPF, CCND2, SPTSSA, ANKRD42, GLB1, RNASEH1, MTM1, UBE2K, RIMOC1, MGAT4A, PJA1, ZMYM2,
ANKHD1, NRDE2, PNISR, PRDM1, AFDN, VLDLR, CPT2, SPTLC2, IL6ST, WDR7, SPRED1, DLGAP2, SLC16A10, RUSF1, CAPZA1, CNKSR2, UBQLN2, CENPS-CORT, LPP, PAGR1, ENSG00000289490, CRY1, DYRK2, SDHAF4, NAP1L1,
DNAJB2, DNAJC15, NDFIP1, ADGRG1, MORC3, YWHAH, TBX3, PHTF2, FKBP4, PRICKLE1, LEPROTL1, DHX40, KARS1, NSF, LRRC41, SUMO1, GOLGA4, PIK3CA, PRPF40A, NOP58, NAA50, MAF, TNFRSF21, TAPT1, ENSG00000288894,
AFTPH, LRBA, UBQLN4, EPB41, HLF, COBLL1, ICE2, RNF20, SYT4, MAN1A1, PEX1, PPP6R2, XRCC5, HBEGF, EPHA7, PAPPA, NWD2, WDR37, ENSG00000284952, EIF2S3B, ELAPOR1, ZNRF1, SCAF11, ZFP64, TMEM178B,
SOX6, IQGAP3, CCPG1, SYNE1, GSPT2, RPS6KC1, ITPR1, HACD3, LAPTM4A, PELI1, NKAPD1, DCAKD, SNX12, MRPL1, LRRK2, TPP2, GPLD1

Targets supported by HITS-CLIP, PAR-CLIP (441):
ANXA11, SF3B2, TM2D1, MIER1, ATP2A2, HIPK1, LNPEP, GTF3C2, PAPOLA, KIF2A, EIF3A, PPP1R12A, TRAM2, ZNF460, FSTL1, HNRNPUL1, SUPT16H, TMUB1, CNOT1, NAT10, JADE1, CLIP1, LMBRD1, GPI, HNRNPA1,
AKAP11, SEL1L, SRSF7, DDX21, ASNSD1, MGRN1, DIDO1, SRCAP, ACAP2, NR3C1, NDC1, ARHGEF12, USP15, PRKDC, PRKCA, HIF1A, TIMM50, WASHC5, FBXO33, PDS5A, HSP90B1, ARID2, RAD23A, AKAP13, DCTN6,
POLR3C, PUM1, ATG4B, PNPLA2, RNGTT, LDB1, RPLP1, HOMER1, UBE2H, TOPORS, ARF3, FLNB, SP1, IPO13, CDH1, FBXO45, SDC4, NUTF2, GALNT2, TAOK1, ZBTB41, AFF4, TGFBR1, SNRNP200, PIK3CB,
DLG5, AKAP12, GAB1, NEK9, ZMYM4, MED13, WASF2, RAPGEF2, COPB1, CANX, UBR4, PIEZO1, LIN54, ACLY, NRP1, BRCA1, SSRP1, EIF4A1, HSP90AB1, TRIM33, STARD3NL, DST, NT5DC2, KLF9, EHBP1,
GARS1, G3BP2, MAPK8, TGFB2, TRIM2, RRP15, THRAP3, DDX1, VPS13D, USP22, CCT8, NFAT5, ZNF367, GARRE1, NSD1, ATP6V0E2, KPNA4, WDR6, ENTPD7, ZNF24, GNA13, SMARCC1, RTN3, RBMXL1, DHX15,
ABCA2, PPP6R3, DDX6, KMT2C, NBR1, PPP4R3A, DICER1, ARGLU1, UBR5, MAP3K7, NR1D2, APPBP2, PAFAH1B1, CALM1, PPP4R2, STRN, MSH6, PDIA6, TPR, CHD8, KMT2A, RNF141, BZW1, LRRC57, NCOA2,
LRP12, PAM, FAM199X, TP53BP1, USP34, ANKRD12, POLR2F, LCOR, HNRNPC, ZBTB10, CCT6A, GLCCI1, SRRM2, TSC22D1, RAB21, EDEM3, GANAB, SMG1, ZMAT2, ERGIC3, MYH9, MMS22L, S100A16, DDX24, MAP1B,
GCN1, GPD2, SMAD3, HUWE1, ZNF827, KAT6A, RBM25, RCC2, LATS1, SETD2, TMOD3, SCAMP2, MYLIP, HLCS, C5orf24, DYNLL2, NRAS, DDR1, BIRC6, TRAM1, SMNDC1, QKI, CCNT2, ACSL4, FRYL,
DUSP4, COX5A, DDX50, GNS, PERP, CAND1, PLEKHA3, STK3, SLC1A3, TRAF3, RPRD2, MBTD1, GFM2, PRR14L, PRKCE, LARP1, BBX, FOXK1, SPPL2A, RBM17, SPATA2, HIF1AN, KHDC4, EIF1AX, DYNC1H1,
TASOR2, PHF6, PHLDB2, ENC1, NEO1, NOL9, NPAT, MACF1, RDH11, ARCN1, ILF2, SSB, SSR3, LRP1, EHD2, UBE2O, EP300, ZFC3H1, CAPRIN1, SSH2, TSR1, DPH2, PLXND1, UBAP2L, VCP,
SEC24C, MTA2, YY1, RETREG3, TET2, PIAS1, LPCAT1, CLTC, CCNYL1, NARS1, SLC35F5, TPI1, VPS35, KANSL1, ZNF507, NUP98, RBM27, PURB, SPECC1L, PCGF5, PRPF38B, CTSA, ADIPOR2, AGO2, MBNL2,
TRIM27, MDM2, SCAF8, PI4KA, PRRC2C, SACS, CHP1, FARSB, ASCC3, RAPGEF6, KPNA6, EMSY, SDCBP, BLTP2, MGA, SMU1, ELFN2, TSC1, KDM5C, TRIP12, ZMYND11, PCBP1, ZNF804A, RSPRY1, BAG6,
KIAA1549, RHOA, CLPX, LAMTOR5, SCAI, TOMM70, PYGL, DCAF10, MARCHF7, GOSR1, TGOLN2, KIF1B, HYCC2, RNF4, FBXO30, ENSG00000241489, OSBP, CSE1L, TRRAP, WNK1, EIF5, MRPL3, TAF9B, EIF4G1, UBE2Z,
DDB1, CTCF, RNF145, CEBPG, TARDBP, TBK1, TUBB, OTUD1, MBNL1, SLC7A1, FN1, ARF1, TNRC6B, BAZ1B, RBM39, NIPBL, ATP5F1B, RAB11FIP2, SBNO1, UBAP1, CHD1, MYO9A, PABPC1, FLNA, ATP6V1E1,
CAPN2, TNKS, LARP4B, SOWAHC, OXR1, OGA, CHD2, DAPK1, ADAM10, ZFAND5, ZNF697, CKAP5, EIF4E, PDHB, YEATS2, DNAJA1, NUFIP2, SETD5, SRP68, TMEM64, KDM2A, MTRR, ATP1A1, NET1, FOS,
TFG, RAE1, VAPA, MED13L, ITGB2, KLHL2, TANC2, PPP3CA, NUP107, UBXN7, HIVEP1, MAP2K4, SMARCA5, PCMT1, UBQLN1, RMND5A, NAV2, RAD50, CTNNB1, FOSL2, SLC5A3, SEMA6D, RELN, DARS2, ARPC3,
NAA15, PDE4D, TP53INP2, EDC4, POGZ, TULP4, FUBP1, CDK19, TMEM222, TRIM25, PRKACB, PPP1R15B, MSL1, RBBP6, RC3H2, DNAJB14, SIX4, NKRF, THBS1, MDN1, BPTF, MEX3A, EPC2, DOCK9, MPI,
ATAD2, UBE2D1, TET3, ATAD5, PEG10, PPP2R5C, ARFGEF1, MED1, CIAO2A, FOXJ3, ZC3H12C, KMT2B, FNDC3A, MYCL, CDC37, ARL6IP1

Targets supported by HITS-CLIP, PAR-CLIP, qCLASH (17):
- ANKLE2 (ankyrin repeat and LEM domain containing 2)
- CDK2 (cyclin dependent kinase 2)
- HSP90AA1 (heat shock protein 90 alpha family class A member 1)
- ACTN4 (actinin alpha 4)
- HMGA2 (high mobility group AT-hook 2)
- TOP2A (DNA topoisomerase II alpha)
- FNIP1 (folliculin interacting protein 1)
- NCAPD2 (non-SMC condensin I complex subunit D2)
- SLC38A2 (solute carrier family 38 member 2)
- ZNF281 (zinc finger protein 281)
- TOP2B (DNA topoisomerase II beta)
- CDC123 (cell division cycle 123)
- IPO7 (importin 7)
- HSPA8 (heat shock protein family A (Hsp70) member 8)
- EEF2 (eukaryotic translation elongation factor 2)
- DNTTIP2 (deoxynucleotidyltransferase terminal interacting protein 2)
- SCD (stearoyl-CoA desaturase)

Targets supported by HITS-CLIP, qCLASH (24):
AAGAB ATL2 CERS6 COPS7A DDX17 FBXL5 FTL GFPT1 KRT80 LACTB2 MAP4K5 MAPK1 MMD NUP85 PHLPP1 PRPF8 RAD23B RANBP2 SENP3-EIF4A1 SLC30A5 SLITRK4 UBN2 USP47 ZBTB33

Targets supported by Luciferase Reporter Assay (1):
- SND1 (staphylococcal nuclease and tudor domain containing 1)

Targets supported by Microarrays (1):
- MGMT (O-6-methylguanine-DNA methyltransferase)

Targets supported by PAR-CLIP (628):
AATF, ABCB10, ABCC10, ABCF1, ABCG1, ABHD10, ABHD4, ACACA, ACTR2, ADAMTS6, ADGRB2, AFF1, AGFG1, AGPS, AHNAK, AJUBA, AKAP17A, AL590132.1, ALAS1, ALDH1A3, ALKBH5, AMBRA1, AMDHD2, AMER1, AMMECR1,
ANAPC13, ANAPC4, ANKRD11, ANO6, ANP32A, AP1G2, AP3S2, AR, ARAP1, ARHGAP29, ARHGDIA, ARID1A, ARID3C, ARPC1A, ASAP3, ASB6, ASF1A, ATAD1, ATF4, ATIC, ATP5F1C, ATP6V1A, ATXN1L, ATXN7L3, AXL,
BACH1, BAK1, BBC3, BCL2L13, BHLHE40, BLOC1S3, BMAL2, BMP2K, BMS1, BOD1L1, BPNT2, BRD2, BRK1, BTN3A1, BYSL, C12orf57, C1orf21, C22orf39, C2CD5, CAAP1, CAP1, CAPN13, CAPZA2, CARS1, CASP1,
CASP7, CASP8AP2, CBFB, CBLL1, CBX1, CCAR1, CCDC117, CCDC127, CCDC14, CCDC82, CCNG1, CCNL1, CCNL2, CCR5, CCT3, CD44, CD46, CD69, CD80, CDC20, CDC42EP2, CDC7, CDK12, CDV3, CFL1,
CHAMP1, CHD4, CHD6, CIITA, CISD1, CISH, CKB, CLCN3, CLK4, CLNS1A, CMSS1, CNBP, CNN3, CNNM2, COA7, COL19A1, COL7A1, COLGALT1, COPG1, COPS5, CORO1C, COX16, CPEB4, CPNE8, CRACR2A,
CRK, CRKL, CRMP1, CTNNA1, CTR9, CUL3, CUL7, CYB5B, CYREN, CYTH3, DAP3, DAZAP2, DCAF1, DCAF7, DCLRE1B, DCTN4, DDHD1, DDX39B, DEK, DENND1B, DHRS3, DHX38, DHX8, DHX9, DLD,
DLX2, DNAAF5, DNAJB11, DNAJC3, DOCK6, DPF2, DPP9, DTL, DUSP9, DVL1, DYNLT3, E2F4, EAPP, EEF1A1, EGFR, EHMT2, ELF1, ELK3, ELOA, ELOVL5, EMP1, ENSA, EPHA2, ERC1, ERH,
ERI3, ESF1, ESYT1, ETV6, FAF2, FAM117A, FAM169A, FAM234A, FAM91A1, FARP1, FARS2, FASN, FAT1, FBXL19, FBXL3, FHIP2A, FIGNL1, FNIP2, FOXM1, FRMD6, FSD1L, FXR2, FYTTD1, G3BP1, GABARAPL1,
GAL3ST1, GALK2, GBP2, GCC1, GCC2, GEM, GET3, GET4, GFUS, GGA3, GLO1, GNAI2, GNL2, GNL3, GNPDA2, GOT2, GPAT3, GPR63, GPRC5A, GRAMD1B, GREB1L, GRHL3, GSTM3, GTF2A2, GTF3C1,
GTF3C4, H1-4, H3-3B, H4C3, HAT1, HBP1, HBS1L, HCFC2, HDGF, HELB, HERC6, HIRIP3, HIVEP2, HLA-A, HMG20B, HMMR, HMSD, HNRNPA2B1, HSPA5, HSPH1, ICE1, IFNAR2, IGF2BP1, IKBIP, ILF3,
IMMT, INPP1, INTS10, IQCE, IRF1, ITGB1, ITPRID2, ITPRIP, ITSN2, JCAD, JMJD1C, KAT2A, KAT5, KDM2B, KDM4B, KDM5A, KIAA0232, KIF15, KLF12, KLF4, KLHL28, KLHL42, KMT2D, KREMEN1, KRR1,
L3MBTL3, LAMP2, LAMTOR4, LDHA, LEO1, LIMA1, LITAF, LMNB2, LRP10, LRP3, LRRC58, LSG1, LSM14A, LSM14B, LYRM2, M6PR, MANF, MAP4, MAPRE2, MAST2, MCFD2, MCL1, MCM10, MCM3, MCM7,
MDM4, MECP2, MED15, MEGF9, MEST, METTL21A, MEX3C, MICAL3, MIER3, MIMS1, MKI67, MKRN2, MLLT1, MMP13, MOB1B, MOSMO, MPHOSPH10, MPL, MPLKIP, MRPL21, MRPL44, MRPS23, MSMO1, MT-CO3, MT-ND4,
MTCL2, MTDH, MTMR4, MTPN, MYO1D, MYO1E, MYO9B, MYOF, NAA20, NABP1, NAGK, NASP, NCDN, NDRG1, NDUFA12, NDUFC2, NELFB, NFIC, NGRN, NHLRC3, NISCH, NKTR, NNT, NT5C1B-RDH14, NTAQ1,
NUP160, NUSAP1, OAS2, OLR1, ONECUT3, ORC2, OS9, OTOF, OTUB2, OTUD4, PABIR2, PAFAH1B2, PAN2, PARP1, PBDC1, PCGF3, PDCD2L, PDCD6, PDHX, PDLIM5, PDZD8, PFAS, PFDN1, PGAM5, PGAP1,
PHB2, PHF20L1, PHF8, PI4KB, PIDD1, PIK3C2B, PIM2, PIP4K2C, PIP5K1A, PITPNA, PLCB3, PLCG2, PLEC, PLEKHB2, PLEKHH1, PLPP2, PLRG1, PLSCR1, PLXNB2, PNPLA8, POGLUT3, POLDIP3, POLR1F, POPDC1, POU2F1,
PPM1G, PPM1K, PPP1R16A, PPP1R37, PPP2R1A, PPP2R2C, PPP6R1, PRCC, PRDX3, PRDX4, PRKAR1A, PRKCQ, PRKCSH, PRMT1, PSMD2, PSME3, PSME3IP1, PTBP3, PTCH1, PTTG1, PUS3, RAB22A, RAB23, RAB8A, RAC3,
RAD21, RAET1E, RAI1, RALGPS2, RANGRF, RASGRP1, RBFOX2, RBM12B, RBM14, RBM5, RBP7, RCBTB2, RCL1, RDH10, REL, REPS1, RFFL, RNF138, RNF169, RNFT2, RNPEPL1, RO60, RORA, RPL15, RPL18,
RPL23, RPL3, RPN1, RPS29, RPS4X, RTL8A, RTN4, RTRAF, RUNDC1, RXRB, SAFB, SAFB2, SAXO1, SDAD1, SDC1, SDF4, SEC22A, SEC23A, SEC24D, SEMA5B, SENP1, SEPTIN11, SEPTIN9, SF1, SF3A1,
SF3B5, SHC1, SHCBP1, SIN3B, SIPA1L1, SIRPB1, SIRT5, SLAIN2, SLC25A23, SLC25A28, SLC25A44, SLC25A46, SLC2A3, SLC38A1, SLC39A10, SLC48A1, SLC5A6, SLC7A5, SLC9A1, SLIRP, SMARCA2, SMARCA4, SMC1A, SMIM15, SMIM20,
SMIM7, SMO, SMOX, SMTN, SNRPD1, SNRPD3, SOD1, SPAG9, SPEN, SPOPL, SPRY4, SQSTM1, SRFBP1, SRRT, SRSF11, SRSF3, SSU72, ST14, STAG2, STARD7, STIM1, STIP1, STK35, STRIP1, STRN3,
SUFU, SUPV3L1, SWAP70, SYDE2, SYNE3, SYS1, SZRD1, TAB2, TADA3, TAF1, TAF15, TAF6, TAF9, TAGLN2, TALDO1, TARBP2, TBC1D14, TBC1D4, TCF19, TDG, TENM1, TENT5C, TFCP2, TFDP2, TFIP11,
TFRC, TGFBR3, THAP10, TIAL1, TLCD3A, TMBIM6, TMED8, TMEM168, TMEM170B, TMEM190, TMPO, TNFRSF12A, TNRC6A, TOB1, TOM1L1, TOP1MT, TP53INP1, TPD52L1, TPX2, TRA2A, TRAPPC8, TRIM23, TRIM71, TRIP10, TRUB1,
TSC22D2, TSEN54, TSR2, TSTD2, TTC33, TTLL12, TTYH3, TUSC2, TUT1, TWNK, UBE2C, UBE2I, UBE2Q2, UBE2R2, UBN1, UCHL5, UMPS, USP1, USP54, UVSSA, UXS1, VARS1, VDAC1, VHL, VIRMA,
VWDE, WDR19, WDR45, WDR45B, WDR53, XAB2, YOD1, ZBBX, ZC3H10, ZC3H18, ZC3H7B, ZFP36, ZFTA, ZFTRAF1, ZKSCAN8, ZMAT3, ZNF10, ZNF202, ZNF264, ZNF304, ZNF574, ZNF621, ZNF646, ZNF800, ZNF830,
ZNFX1, ZSCAN9, ZXDC

Targets supported by PAR-CLIP, qCLASH (10):
- HIC1 (HIC ZBTB transcriptional repressor 1)
- SEC24A (SEC24 homolog A, COPII component)
- RNF135 (ring finger protein 135)
- CCT5 (chaperonin containing TCP1 subunit 5)
- PABPC4 (poly(A) binding protein cytoplasmic 4)
- MT-ND4L (mitochondrially encoded NADH 4L dehydrogenase)
- EREG (epiregulin)
- MLXIP (MLX interacting protein)
- SIAH2 (siah E3 ubiquitin protein ligase 2)
- ELP2 (elongator acetyltransferase complex subunit 2)

Targets supported by qCLASH (24):
MT-ATP6, NAP1L3, RPS16, CTC1, PDXDC1, WASHC4, WDR77, POLR2L, NDUFV2, IDE, MT-CO1, SF3A3, WBP2, SLC6A6, AUH, SLC40A1, ZNF141, IDH3B, RIOK1, RECK, SLC16A13, ARHGAP11A, TUBA1B, LRRK1
